# Euchromatin

Organism: Homo sapiens
Source: Enrichr library Jensen COMPARTMENTS
Set type: proteins located in a subcellular compartment
Resource: http://compartments.jensenlab.org/

Genes (31):
- ALKBH1 (alkB homolog 1, histone H2A dioxygenase)
- ANKRD2 (ankyrin repeat domain 2)
- ASH2L (ASH2 like, histone lysine methyltransferase complex subunit)
- CBX2 (chromobox 2)
- CBX3 (chromobox 3)
- CREB1 (cAMP responsive element binding protein 1)
- CTNNB1 (catenin beta 1)
- DNMT3A (DNA methyltransferase 3 alpha)
- DNTT (DNA nucleotidylexotransferase)
- H1-0 (H1.0 linker histone)
- H1-1 (H1.1 linker histone, cluster member)
- H1-2 (H1.2 linker histone, cluster member)
- H1-3 (H1.3 linker histone, cluster member)
- H2AZ1 (H2A.Z variant histone 1)
- H3-5 (H3.5 histone)
- HSF1 (heat shock transcription factor 1)
- KLF4 (KLF transcription factor 4)
- NR1H4 (nuclear receptor subfamily 1 group H member 4)
- NSMF (NMDA receptor synaptonuclear signaling and neuronal migration factor)
- PPARGC1A (PPARG coactivator 1 alpha)
- RBMX (RNA binding motif protein X-linked)
- RNF2 (ring finger protein 2)
- RRP1B (ribosomal RNA processing 1B)
- RUVBL2 (RuvB like AAA ATPase 2)
- SETD1A (SET domain containing 1A, histone lysine methyltransferase)
- SIRT1 (sirtuin 1)
- TBP (TATA-box binding protein)
- TCF7 (transcription factor 7)
- TRIM24 (tripartite motif containing 24)
- TRIM28 (tripartite motif containing 28)
- TRNP1 (TMF1 regulated nuclear protein 1)
